# Amitriptyline hydrochloride

Organism: Homo sapiens
Source: DSigDB
Evidence: ChEMBL activity

Targets (1):
- ALDH1A1 (aldehyde dehydrogenase 1 family member A1): Potency 17782.8 nM
